# Gtf2a2 (general transcription factor II A, 2)

Organism: Mus musculus
Source: TFLink, small- and large-scale evidence

Targets (1):
Bglap
